Organism: Bos taurus
Source: Gene Ontology annotations
Aspect: biological process
Evidence codes: IEA electronic annotation

Genes annotated directly (1):
- ACE: involved in, IEA

GO term: regulation of angiotensin metabolic process
Any process that modulates the frequency, rate or extent of the chemical reactions and pathways involving angiotensin.
Identifier: GO:0060177
Synonyms: regulation of angiotensin metabolism
Parent terms: is a regulation of protein metabolic process
